Organism: Homo sapiens
Source: Harmonizome dataset DisGeNET Gene-Disease Associations
Set type: disease
Association: gene-disease associations curated from genetic association studies
Measurement: genetic association by data aggregation from genome-wide association and other genetic association studies

Genes (32):
- EBPL (EBP like)
- ARHGEF39 (Rho guanine nucleotide exchange factor 39)
- FOXP1 (forkhead box P1)
- CMIP (c-Maf inducing protein)
- CASK (calcium/calmodulin dependent serine protein kinase)
- NOP9 (NOP9 nucleolar protein)
- ELK3 (ETS transcription factor ELK3)
- SHC2 (SHC adaptor protein 2)
- NFXL1 (nuclear transcription factor, X-box binding like 1)
- KRIT1 (KRIT1 ankyrin repeat containing)
- INIP (INTS3 and NABP interacting protein)
- RBFOX2 (RNA binding fox-1 homolog 2)
- TM4SF20 (transmembrane 4 L six family member 20)
- ATP2C2 (ATPase secretory pathway Ca2+ transporting 2)
- CALM3 (calmodulin 3)
- ARLN (allregulin)
- ZNF277 (zinc finger protein 277)
- DLD (dihydrolipoamide dehydrogenase)
- FOXP2 (forkhead box P2)
- HLCS (holocarboxylase synthetase)
- CCDC136 (coiled-coil domain containing 136)
- CAMKMT (calmodulin-lysine N-methyltransferase)
- CALM2 (calmodulin 2)
- NRXN1 (neurexin 1)
- NAGPA (N-acetylglucosamine-1-phosphodiester alpha-N-acetylglucosaminidase)
- BDNF (brain derived neurotrophic factor)
- CALM1 (calmodulin 1)
- IL13 (interleukin 13)
- UBR4 (ubiquitin protein ligase E3 component n-recognin 4)
- SYN1 (synapsin I)
- CNTNAP2 (contactin associated protein 2)
- BMP1 (bone morphogenetic protein 1)

Gene set: Specific Language Impairment
Link: https://www.disgenet.org/browser/0/1/0/C0454651
